Organism: Gallus gallus
Source: Gene Ontology annotations
Aspect: molecular function
Evidence codes: IEA electronic annotation

Genes annotated directly (1):
- SARDH: enables, IEA

GO term: sarcosine dehydrogenase activity
Catalysis of the reaction: sarcosine + H2O + electron-transfer flavoprotein = glycine + formaldehyde + reduced electron-transfer flavoprotein.
Identifier: GO:0008480
Parent terms: is a oxidoreductase activity, acting on the CH-NH group of donors, flavin as acceptor
